Organism: Caenorhabditis elegans
Source: WormBase phenotype annotations

Genes whose perturbation gives this phenotype (4):
- hyls-1 (Centriolar and ciliogenesis-associated protein hyls-1;Hydrolethalus syndrome protein 1 homolog): (allele) WBPaper00035062
- jnk-1 (Stress-activated protein kinase jnk-1): (allele) WBPaper00004889
- nphp-4 (uncharacterized protein): (allele) WBPaper00038395
- osm-5 (Intraflagellar transport protein 88 homolog): (allele) WBPaper00035062

Further genes annotated to more specific terms (84):
C01G10.20, C25D7.19, ceh-36, che-2, daf-19, daf-2, daf-7, del-7, dop-2, egg-5, egl-10, egl-12, egl-14, egl-15, egl-18, egl-21, egl-5, egl-6, ets-5, F53F10.9, F54E4.4, F55A8.7, flp-13, flr-1, gly-2,
hcf-1, ins-25, ins-28, ins-4, mec-10, mec-4, mksr-2, npr-10, npr-9, pdf-1, pdfr-1, rab-3, skn-1, sma-2, sma-3, sng-1, T10A3.2, T10A3.5, T14B1.1, tph-1, ttx-3, unc-1, unc-10, unc-101, unc-103,
unc-104, unc-108, unc-115, unc-116, unc-122, unc-14, unc-16, unc-18, unc-2, unc-26, unc-3, unc-30, unc-32, unc-34, unc-38, unc-4, unc-40, unc-42, unc-44, unc-55, unc-60, unc-63, unc-68, unc-69, unc-7,
unc-75, unc-76, unc-77, unc-79, unc-8, unc-9, unc-98, vab-7, ZK1290.18

Phenotype: foraging reduced
Animals decrease intensity or rate of roaming and or dwelling activity compared to control animals.
Identifier: WBPhenotype:0000238
Parent terms: is a foraging behavior variant
Child terms with annotated genes: roaming reduced (81); dwelling increased (4)
